Organism: Homo sapiens
Source: Enrichr library BioPlex 2017
Set type: proteins that physically interact with the named protein or belong to its complex
Resource: http://bioplex.hms.harvard.edu/

Genes (17):
AURKA CIRBP FOXRED1 VBP1 ADCYAP1 SNRPN RBFOX1 RBFOX2 RPL15 FARP2 LSM6 LACTB IL6R GAR1 RPS2 FBL MEMO1

Gene list: C17orf79
